DNA strand elongation involved in mitotic DNA replication
Aspergillus nidulans FGSC A4, Gene Ontology annotations

Any DNA strand elongation involved in mitotic cell cycle DNA replication.

Identifier: GO:1902983
Synonyms: DNA strand elongation involved in mitotic cell cycle DNA replication
Parent terms: is a DNA strand elongation involved in nuclear cell cycle DNA replication; is a mitotic cell cycle process; part of mitotic DNA replication
Child terms with annotated genes: mitotic DNA replication lagging strand elongation (1)
Aspect: biological process
Evidence codes: IBA biological aspect of ancestor; IEA electronic annotation

Genes annotated directly (1):
- psf1: involved in, IBA; IEA

Genes annotated directly: involved in, IEA (5):
- ANIA_02969 (replication factor C subunit 2)
- ANIA_07325 (DNA-directed DNA polymerase delta POL3)
- ANIA_06303 (replication factor C subunit 1)
- ANIA_06300 (replication factor C subunit 5)
- ANIA_06517 (replication factor C subunit 4)
